# response to manganese ion

Organism: Danio rerio
Source: Gene Ontology annotations
Aspect: biological process
Evidence codes: IDA direct assay

Any process that results in a change in state or activity of a cell or an organism (in terms of movement, secretion, enzyme production, gene expression, etc.) as a result of a manganese ion stimulus.

Genes annotated directly (1):
- gpr68 (G protein-coupled receptor 68): acts upstream of or within, IDA PMID:28270026

Identifier: GO:0010042
Synonyms: response to manganese
Parent terms: is a response to metal ion
